# MESP2 (mesoderm posterior bHLH transcription factor 2)

Organism: Homo sapiens
Source: ChEA3 tissue library, pancreas
Content: genes co-expressed with the factor in samples of this tissue

Co-expressed genes (300):
NBEAP3, AC133551.1, CTD-2140B24.4, TP53TG3F, RP1-89D4.1, RPL35AP30, DRC10, RP11-368M16.3, COX6A2, ZNF215, FAM24B, DDX55P1, TMEM240, FBXO43, TCAM1P, RP11-895M11.2, CDKN2C, MT1M, KRT18P59, RP11-439A17.5, RP11-23E10.4, PPIAL4C, RP11-488C13.1, RP11-569G9.7, UBE2L5,
WASHC2FP, RPL5P32, RP11-264F23.1, STK32C, RPS11P6, INCA1, CDIPTOSP, RPS2P1, NABP2, ACOT4, ALG1L9P, ALKBH2, AP000889.2, RP11-51L5.1, HSPE1P2, RP11-366I13.3, ABCA17P, RPP25, CEND1, FCRLB, IGBP1P1, CKLF-CMTM1, RP11-81A22.5, RP1-290I10.2, RP11-567M21.3,
OR10AE3P, UBE2Q2P16, RP11-609L23.2, SUGT1P3, RPL12P6, TUBB4BP3, FANK1, COX8C, RP11-700P18.2, RP11-90E9.1, RPS15AP40, AC096649.1, CBX3P8, RP11-363H12.1, RP11-429A20.2, CIR1P3, TRIM60, SERBP1P4, GRPEL2P2, RP11-132G19.3, NRIP3, PNLIPP1, HIGD1AP8, WDR76, RP11-227H15.7,
RPS2P52, OR7E37P, AC136612.1, RPL13AP, RPL23AP25, EIF4A1P3, RP11-1042B17.2, RPL17P40, RPL13P, H3-5, RPL11P5, RPS15AP17, AC007389.2, RP4-575N6.2, YPEL5P2, RP1-144C9.2, CTD-2014N11.1, RP11-97O12.3, MS4A13, RPLP1P13, RFESDP1, RP11-6B6.3, RP11-333A23.2, RP11-401F2.2, RP11-294O2.1,
RP11-820K3.2, RP11-302B13.1, RP11-112J1.1, MED28P8, RP11-809H16.3, RP11-730A19.7, RP11-108B14.4, RP11-270L13.1, GDF5, CPLANE2, CTD-2182N23.1, OR4C1P, OR7E23P, RP11-234N17.1, GARIN2, OOEP, RPEL1, RP11-793K1.1, EIF3F, PUSL1, CORT, CTD-2086L14.1, RP11-158I9.1, RP11-894J14.5, LUZP4P1,
AP000797.2, DUXA, CTD-2313N18.7, RP11-401E9.3, CHPT1, PPP1R1AP1, MYL10, OR7E111P, RPL21P132, FHP1, CTD-2028E8.1, TMPRSS12, TP53TG3D, NPIPB7, DUTP5, RP11-195C7.2, RP11-113K21.1, RP11-254G11.1, RP11-306I1.1, GS1-388B5.4, RPL27AP, EI24P1, KLF17, CTD-2587H24.1, TMEM121,
RPL34P1, CTD-2410N18.1, RP11-266I3.1, RP11-486A14.1, RP11-266L9.4, AC013267.1, RPS12P2, RP11-69M1.4, RPL13P2, FOXR1, MTND5P23, NRL, RP11-671E7.1, RPL17P45, RP11-234B24.5, RP11-277B15.1, RP11-452G18.2, FRMD8P1, RP11-673D15.8, IL26, RP5-1065J22.4, RPS24P16, FAM241B, IL17C, RP5-1136G2.1,
RPL13P6, EEF1GP4, OR7E43P, RP11-15B17.2, GTF3AP6, AIRIM, RPS2P24, TRIM6, RPL23AP16, NACAP5, RP11-762H8.2, SPTLC1P4, MRPS21P1, RPL21P116, DRAP1, RP11-151H2.3, SAA3P, C11orf16, SCGB1D2, RP4-612B18.1, RP11-983G14.3, RPS23P6, RPL21P50, RP11-428G5.1, RPL29P28,
RP11-58A11.2, FBL, ACP7, RUMY2, PHLDA2, FBXO27, ATOH7, HSPE1P1, HMGB3P1, RP11-157D18.2, MRPL17, RP5-1068B5.1, RP11-214K3.25, RP11-718B12.5, PGAM1P11, OTUD6A, THAP3, CCDC163, CCDC70, COX5AP2, NXT1P1, TMA16P2, RP13-824C8.2, CTD-2515H24.1, RP11-16L9.1,
C1orf52, RP11-175E9.2, RPL17P49, EIF4A1P13, AC005363.9, NACAP7, EIF3EP2, RPL29P11, BNIP3P41, NUDC, RP1-140K8.2, RP11-458I7.1, RP4-612C19.1, RP1-196A12.1, RP11-8J23.1, RP11-165H4.2, PRR13P5, RP11-67P15.1, RP11-115M14.1, UBE2J2, PIERCE2, SCT, RP11-5O23.1, RPL7P9, RPS7P2,
SAC3D1, OR5BT1P, RBMY2FP, RBMX2P3, RPS15AP24, RPL23AP67, PAF1, RP11-1O7.1, RPL17P37, CYB5R2, RP11-591L14.1, PANO1, TEX29, RP11-434J24.2, RP11-195C7.3, FIMP1, C1orf146, RP11-564D11.3, RP11-347H15.5, RP5-1050K3.3, RP11-119H12.1, ANGPT4, RP11-360O19.5, OR52N3P, RP11-244J10.1,
LDHC, AP000797.1, RP11-144G6.13, RP11-2G17.1, RP11-597K23.1, KRTAP5-7, NDUFS5P3, PPP1R2P10, KCNK4, NMNAT1P1, AC007551.2, HYLS1, RP11-113C12.8, RP1-303A1.1, RP5-890O15.3, SNRPCP6, RP11-16E18.1, GSTP1P1, MTATP6P13, RP11-578F21.10, PRR13, ABCC6P2, RP11-124G5.1, HIGD2B, RPL22P11
